Organism: Homo sapiens
Source: Harmonizome dataset CTD Gene-Disease Associations
Set type: disease
Association: gene-disease associations by manual literature curation
Measurement: association by literature curation

Genes (1):
CXCR4

Set: WHIM syndrome
WHIM (Warts, Hypogammaglobulinemia, Infections, and Myelokathexis) syndrome is a congenital autosomal dominant immune deficiency characterized by abnormal retention of mature neutrophils in the bone marrow (myelokathexis) and occasionnal hypogammaglobulinemia, associated with an increased risk for bacterial infections and a susceptibility to human papillomavirus (HPV) induced lesions (cutaneous warts, genital dysplasia and invasive mucosal carcinoma). (Orphanet Rare Disease Ontology, Orphanet_51636)
Link: http://ctdbase.org/detail.go?type=disease&acc=MESH:C536697
